# JUND (JunD proto-oncogene, AP-1 transcription factor subunit)

Organism: Homo sapiens
Source: ChIP-Atlas target genes
Method: ChIP-seq peaks within 1 kb of the transcription start site, averaged over public experiments; at most 1,000 genes are listed

Genes ranked by mean peak score (1000):
SLFN12 TRMO MBNL2 S100A2 RPS29 TRIB1 RBM42 POGLUT3 GSN SPRED2 MAPKAPK5 MTRNR2L2 MAPRE2 MYL6 PPP2R5B MTRNR2L8 ISG20 STAT3 MAGOHB PUM3 STK40 CYCS TIPRL TNFAIP1 LMNA
IFT20 SLC25A45 H4C5 POLR1H LARP1 ZNF76 BZW2 NEK2 EMP3 CREB5 STAT6 ZNF593 C1orf232 HAUS5 NF1 H4C8 APTX WDR74 STX12 PAK1 CNTROB UMPS RAB11B CLU SULT2B1
FOSL2 ZC3H4 ARG2 RPP14 HTD2 GLYCTK ARIH1 RTN4 TTC1 ZNF165 NFAT5 CHMP3 BRD2 F3 RPL24 ING4 GBA1 KMT2A AAGAB TEAD1 MSANTD3 PRC1 NME1-NME2 NME1 AP2B1
NUDT18 IQCH TBC1D22A IBA57 H2AC16 DDX10 HES4 MAP2K3 SUN1 CCDC59 TRIP6 ATG5 VIM NOC4L DDX51 SULT1A4 SULT1A3 AOPEP KCTD20 CNDP2 BDP1 MCM4 SLC35E2A ANKRD17 RAB30
PARK7 ANAPC10 ABCE1 ZKSCAN1 POLG USP9X SNX12 CMSS1 EIF2D YJU2B CSRNP1 TRAPPC3 MRPS15 RBM25 PPM1A TAF11 MRPS11 MRPL46 CCNI KAT6A SMARCD2 WDR45 EIF3H RBBP5 BSDC1
TTC39A CNOT6 TMPRSS9 HPD ZFYVE27 ESYT1 SLC35E2B PSMD3 ZNF335 RIN1 RNF44 WHR1 DXO PDAP1 BUD31 CWC25 MAP7D1 YTHDC2 PARP2 ADNP2 RGPD1 DPP9 SSNA1 ANAPC2 IFRD1
NUP42 ZBTB38 MAST2 RGPD2 PXT1 PRR3 RFFL RNF166 CTU2 POR SEPTIN9 UQCRQ GDF9 CDKAL1 ULK4 CIC RFX1 ZNF830 CCT6B WASF2 CCNL1 SPAG9 RPN2 TSTD2 NCBP1
CLCN3 CENPE TAGLN2 PRKDC KRT18 ZNF547 TRAPPC2B HEXB KMT2E UBXN4 UBQLN1 B3GALNT2 TNPO1 KCNMA1 SLC3A2 KICS2 HECA RPS7 CDC25C UQCRC2 ABT1 DNMT1 CRBN VIRMA ZNF341
E2F6 MOCS3 DPM1 KANSL3 NOCT BIRC2 MROH8 ELF1 HEPACAM2 RAB5IF LIMK1 DNAJC27 CTNNA1 RBM48 SMG8 VPS50 PURB HPS5 GTF2H1 CAP2 OCIAD1 GNL1 NBEAL1 CELF1 NUF2
PEX1 SCYL3 OGA TMEM128 EIF3F KRR1 ZNF219 DOHH ANKRD1 STX18 INO80C GET3 CENPN SPATA12 CAMTA1 SIRT4 FRAT1 ACTR1B ATG101 UBE2H RAD23A PPP2R2D ALS2 DAGLB CMTR1
COPS7B NUP107 NFATC2 H4C2 COPS5 ZZEF1 CYB5D2 AKIRIN1 GTF2H4 HSCB CHEK2 CHMP1B TMEM259 FAM53C CLTB ACAD9 RPTOR SSBP2 MIDEAS ZSCAN31 SREK1IP1 CWC27 ZNF460 ESYT2 POLR2J3
SF3A3 C1orf74 WASHC5 NSMCE2 SNAP29 PI4KA NFYB SHC4 KLC1 UFSP2 MTBP MRPL13 MYO9B HAUS8 TBC1D15 KLHL12 PKD1L2 TACO1 PHRF1 KYAT1 DUSP8 JOSD1 ATP9B USP15 LRRC8A
GBE1 RHBDF1 HSPE1-MOB4 HSPE1 HSPD1 GATB ATF3 LRRC57 HAUS2 UIMC1 ATP5MC1 RRP15 RANBP6 TNRC6B CDIPT ANKRD13A IFT57 POLR3F DZANK1 ZCCHC4 TBC1D25 LAMP1 MTMR14 B3GAT3 HDAC7
CENPP IQCN MIA3 CAMK2D TRIP4 SPHK2 RPL18 SAP30BP RECQL5 RPL22 KMT5C MTRF1 IDH3B NOL8 AXL MRM3 GLOD4 LRPPRC TNFRSF12A TFPT PRPF31 KRT8 ZNF543 SSBP1 LTN1
TAF15 DDX19A PRCP DDIAS DUS2 DDX28 PSTK NR1D1 SREBF2 SARAF ELP1 ABITRAM LIN54 UNK P4HTM SLC35B1 COL7A1 PNN TSR3 GNPTG TSFM MAFF EFR3A COTL1 ERCC1
GPN1 CCDC121 ZNF609 NDUFS3 KBTBD4 LRRC59 NIBAN2 PRKCI THADA STEEP1 MMGT1 CHMP4B EPCAM SDSL SFSWAP ANKS1A SUPT7L SLC4A1AP TRIAP1 TOMM22 CDKL3 STX16 NAGPA KATNIP GTF3C1
RRAS MRPS24 PPP6R1 MED23 PTCD3 POLR1A TTI2 TMEM208 FBXL9P GNB2 TRNT1 FAAP20 BEST3 VPS37B H2BC12 H2AC12 ALKBH3 ACOX3 BMERB1 PCGF5 DNAJC11 RAI14 GBP2 RASGRF1 USP3
JUN HOXC10 VPS35L VANGL2 AJUBA SF3B6 FAM228B PHF8 TBC1D17 AKT1S1 VMA12 POLDIP2 FEM1A EIF3J NAT10 TARDBP MTHFSD FADD C8orf33 PPP1R13L POLR1G NDC80 METTL4 CDK11A TMEM242
CSTF3 RCAN1 NDST2 SPATA1 GNG5 BCL2L13 TM9SF4 SLC35F5 PABIR3 EED INTS12 GSTCD XRN2 IKBKG UROS BCCIP DHDDS STAT1 WASHC2C NGDN CACUL1 ZNG1E ERAL1 LUC7L2 ELP5
CTDNEP1 BRAF MICALL1 SNRPE MFN2 PFDN4 SNRPC MOB4 UCHL5 RO60 JAK2 LSG1 TIGD5 EEF1D CAPS2 TMEM101 MAGOH CTNNAL1 PAXBP1 GZF1 TSN EXOSC9 ZBTB21 PPP5D1P CALM3
ZNG1C LARS1 BRF2 ZNF687 FMC1-LUC7L2 FMC1 FUS TBL1X TBL3 PCBP3 PIK3R3 RPL19 PPIL2 TGFBR2 MRPL4 COMMD2 DUSP1 TMEM41A CDADC1 GPR108 PRDX2 TMEM260 PHB1 MATCAP2 ANLN
PRDM10 TUBB6 KLF11 GRSF1 BRIX1 PPCDC OAZ3 MRPL9 NUP214 KDSR SYN1 BABAM1 PDXDC1 MRPL55 TRMT5 SCYL2 DEPDC4 H4C3 BFSP1 CASP8 YAP1 U2SURP TMEM43 SLC38A6 LOC388282
CDON SDCBP2 UBE2B UBC PIP4K2B SUMF1 VASP KRT80 SPNS1 CPSF1 ACVR1 SRP68 OPA1 PRPF40A METTL1 EEF1AKMT3 MRPL44 GTF3C3 ZNG1F ARHGEF1 POLDIP3 ZBTB37 EIF4E RBPJ AHCYL1
ERBB3 DDIT3 FRMD6 SH3D19 VAMP7 CIAO3 WASL PDE4A RPL9 LIAS ARL6IP6 ISY1-RAB43 ISY1 UFD1 CDC45 SLC41A2 LANCL2 TRMT61B CDC5L UBE3B RNF34 PEX3 ADAT2 SYVN1 PPWD1
CENPK FBXO38 ZC3HC1 SEC14L1 TEFM SRI LDAH COX16 NUP54 TES ID1 NDUFB3 HYCC2 SEC13 ALDH4A1 ZNF576 IRGQ DHRS3 MRPL21 IGHMBP2 PEX39 TSSC4 NOLC1 RPAP3 IFTAP
ANKRD40 ZGRF1 LARP7 GPATCH3 PPP2CB POT1 POLR1D ROCK2 RPL35 ARPC5L ATG14 HEXA ZNF3 MXD1 MTMR2 EPS15 IPO11 MED4 SELENOH AP3S2 TRMT44 CDK5RAP1 AP1G1 TATDN3 NSL1
COPS8 RAB13 ATF6 ARL14EPL ZBTB20 P4HB SGMS2 LNX2 PPP1R15A PTCD2 MRPS27 UBE4A UBALD1 CHCHD4 KCTD2 ATP5PD POMZP3 WRAP53 MYL5 ATP5ME ADGRG1 FASTKD2 CCAR2 TADA3 ARPC4-TTLL3
ARPC4 ZNF212 UTP18 MBTD1 PKNOX1 ETFDH C4orf46 CYP3A5 RTTN EFCAB14 NDUFS7 TAS1R1 NOL9 AURKAIP1 PRR19 PAFAH1B3 H3C2 USP36 PSMB7 HAGH FAHD1 WASHC2A GPR3 NAA16 PARP4
MTRNR2L9 FOSB SERPINB8 PTDSS1 MTERF3 COMMD6 POLR2J PPP1R11 BCL6 TMEM222 MICALL2 TOP3B EIF1AD BANF1 DUS4L-BCAP29 DUS4L ARMC1 GPSM3 ZBTB45 NCAPH2 LMF2 PNPLA8 BCAR1 PUS10 PEX13
ALG10B SNAPC5 MRPL39 DDX21 GOSR1 ADGRF3 FANCI TIMM44 RCE1 ZYX UCHL3 SLC5A11 MTF2 UBA1 PLEKHM3 UQCRH LRRC41 MTMR4 ENSA MIS18A TP53 ZNF233 TUBA1C PCNP ANKMY2
ATG7 NR6A1 EIF3B NOL11 CCDC124 MRPS31 SLC45A4 IARS1 TIMM21 FBXO15 TBC1D23 H4C11 ZFAND3 ZBTB43 EIF1 IFT52 JOSD2 RNPS1 IRF2BPL DEDD PPIB PSMD9 SF3A2 PLEKHJ1 DCP1A
AAR2 JUND FRAT2 GSPT1 TOMM6 USP30 PHAX NMT1 DCAKD VPS33A MYL12A MRPS23 PTOV1 EFTUD2 DNAAF19 TTC4 ZNF182 SPACA5 TSLIG3B OSGEPL1 SCFD1 UBR4 SOD2 CD2BP2 CAPNS1
MRPL48 MNAT1 ZNG1B UPP1 SNX5 MGME1 AQR KRTAP2-4 DHX8 CUL2 RPS20 AAK1 CDC42 C12orf43 TSLIG2 RASSF1 MDC1 LOXL3 DOK1 ANXA4 BMS1 GALK2 COPS2 MED24 RNF139
RHBDD3 EWSR1 FAM227A CBY1 SUPV3L1 SPATA17 GPATCH2 MITD1 COQ8B VAMP5 DDX46 CCDC198 COMMD9 SS18 PSIP1 PMVK ZNF121 SPOP MBLAC1 ZNF512 H4C12 SLC1A5 GTF2H3 EIF2B1 SACK1G
JMJD1C KBTBD7 RHOBTB2 CA13 ZNF669 SLC33A1 RPL27 SCNM1 LYSMD1 ANKRD12 OXNAD1 DPH3 SUGCT SETD5 MPLKIP OXR1 TCEANC TCP11L2 FBXO33 ZMAT2 CHI3L2 SLC67A1 NDST1 NMNAT1 LZIC
TUT1 ITGB3BP EFCAB7 SYT7 NDUFAF1 THOC1 NDUFB1 CPSF2 UQCC4 SEC22B TXNL4B DHX38 CNPY3 MTIF2 LEKR1 DDX23 FOSL1 MRPL53 APOBEC3B CD164 MRPL1 ATP8B3 TRAPPC9 ITPRIP AP5Z1
COG5 HEXIM1 PRCD HNRNPA0 COLGALT1 SLC35A4 APBB3 AHI1 CYP19A1 RPS6KB2 MRPS30 VPS52 RPS18 YY1AP1 DAP3 GPANK1 TRMT1 GPAT3 SNX29 TJP3 GNAL ZSCAN25 NEURL2 CTSA RNASEK
KBTBD6 SMN2 SMN1 WDR24 ZC3H10 NSUN4 EMC4 RNF7 TACC1 MRPS10 DIAPH1 LAMC1 ZDHHC6 VTI1A RAB28 TIMM17A ZNF184 SRRD HPS4 FAM156A CCDC86 MLST8 FAM111B RBM28 ALG10
FOS ZNF143 IPO4 INTS10 PLS1 ATP5MF-PTCD1 ATP5MF DDX41 MRPL3 FLCN IL31RA TSPAN31 RAVER1 ILF2 CUL4A TNFAIP3 SRSF2 MFSD11 ZSCAN22 JRK DCUN1D5 SPTBN5 ZDHHC5 HDAC1 NDUFAB1
AMOTL2 PPT2 MRPS16 YJU2 RMND5B SERP1 EIF2A MRPL16 MAP3K13 AP2S1 EIPR1 USP54 ATP8A1 ZNF548 NOL7 NEU1 ZNF408 VPS25 ARHGAP1 WDR36 PRNP ZNF426 DYNLT4 HHIPL1 TXNL1
